Organism: Homo sapiens
Source: Harmonizome dataset Kinase Library Tyrosine Kinome Atlas
Set type: kinase
Association: substrate-kinase associations from high-thorughput and low-thoroughput phosphoproteomics data
Measurement: protein expression by mass spectrometry

Genes (100):
LRBA, PELP1, CEP43, DPF2, RNF2, ARHGEF40, FAM107B, MCC, THEMIS2, KCTD12, PDCD5, SH2D1B, ARID4B, IPO8, NMT1, POLR1A, GPATCH11, MARVELD3, DYNC1LI1, ARHGAP5, DDX41, NAALADL2, CKAP4, MLEC, EPM2AIP1,
ZSCAN25, USP25, SIPA1L1, SEC14L3, SEC14L2, HTATSF1, ZNF598, PDS5B, GOLIM4, ZNF169, F5, TRIOBP, GAB3, DMAP1, BYSL, HAVCR1, LSM14B, EIF1, EIF1B, RCN2, MAT2A, IRS4, PGRMC2, CHAF1B, LURAP1L,
PTPN7, TRAF3IP2, SPRY4, DLG3, PM20D2, HAVCR2, PRRC2B, RABL6, HBS1L, ALOX5, KCNB1, ZNF326, CEP68, IPO9, CNOT2, EIF3I, SHROOM1, SF3A3, OSTF1, EPB41L5, SH3BP2, IL7R, ABCC2, TRPV2, FHIT,
YEATS2, GSDMD, PPP2R5E, CHRNB1, UBR4, PWP2, SLITRK6, MCEMP1, SPTLC2, ZRANB2, NFYA, CHD1, LCP2, SLC12A5, COPB2, TIGIT, STK4, ARHGAP35, MRPS27, HAUS7, CBFB, BLNK, LNPEP, HNRNPLL, PLD1

Gene set: EGFR
epidermal growth factor receptor. The protein encoded by this gene is a transmembrane glycoprotein that is a member of the protein kinase superfamily. This protein is a receptor for members of the epidermal growth factor family. EGFR is a cell surface protein that binds to epidermal growth factor. Binding of the protein to a ligand induces receptor dimerization and tyrosine autophosphorylation and leads to cell proliferation. Mutations in this gene are associated with lung cancer. Multiple alternatively spliced transcript variants that encode different protein isoforms have been found for this gene. [provided by RefSeq, Jul 2010] (NCBI Entrez Gene Database, 1956)
